Small nucleolar RNAs, C/D box (SNORD)
Homo sapiens, HGNC gene groups

C/D box snoRNAs contain two short conserved sequence motifs, C (RUGAUGA) and D (CUGA), located near the 5' and 3' ends of the snoRNA, respectively. Short regions (~ 5 nucleotides) located upstream of the C box and downstream of the D box are usually base complementary and form a stem-box structure, which brings the C and D box motifs into close proximity. This stem-box structure has been shown to be essential for correct snoRNA synthesis and nucleolar localization.

Identifier: HGNC group 845
Parent terms: subgroup of Small nucleolar RNAs

Members (355):
SNORD10, SNORD100, SNORD101, SNORD102, SNORD103A, SNORD103B, SNORD103C, SNORD104, SNORD105, SNORD105B, SNORD107, SNORD108, SNORD109A, SNORD109B, SNORD11, SNORD110, SNORD111, SNORD111B, SNORD112, SNORD113-1, SNORD113-2, SNORD113-3, SNORD113-4, SNORD113-5, SNORD113-6,
SNORD113-7, SNORD113-8, SNORD113-9, SNORD114-1, SNORD114-10, SNORD114-11, SNORD114-12, SNORD114-13, SNORD114-14, SNORD114-15, SNORD114-16, SNORD114-17, SNORD114-18, SNORD114-19, SNORD114-2, SNORD114-20, SNORD114-21, SNORD114-22, SNORD114-23, SNORD114-24, SNORD114-25, SNORD114-26, SNORD114-27, SNORD114-28, SNORD114-29,
SNORD114-3, SNORD114-30, SNORD114-31, SNORD114-4, SNORD114-5, SNORD114-6, SNORD114-7, SNORD114-8, SNORD114-9, SNORD115-1, SNORD115-10, SNORD115-11, SNORD115-12, SNORD115-13, SNORD115-14, SNORD115-15, SNORD115-16, SNORD115-17, SNORD115-18, SNORD115-19, SNORD115-2, SNORD115-20, SNORD115-21, SNORD115-22, SNORD115-23,
SNORD115-24, SNORD115-25, SNORD115-26, SNORD115-27, SNORD115-28, SNORD115-29, SNORD115-3, SNORD115-30, SNORD115-31, SNORD115-32, SNORD115-33, SNORD115-34, SNORD115-35, SNORD115-36, SNORD115-37, SNORD115-38, SNORD115-39, SNORD115-4, SNORD115-40, SNORD115-41, SNORD115-42, SNORD115-43, SNORD115-44, SNORD115-45, SNORD115-46,
SNORD115-47, SNORD115-48, SNORD115-5, SNORD115-6, SNORD115-7, SNORD115-8, SNORD115-9, SNORD116-1, SNORD116-10, SNORD116-11, SNORD116-12, SNORD116-13, SNORD116-14, SNORD116-15, SNORD116-16, SNORD116-17, SNORD116-18, SNORD116-19, SNORD116-2, SNORD116-20, SNORD116-21, SNORD116-22, SNORD116-23, SNORD116-24, SNORD116-25,
SNORD116-26, SNORD116-27, SNORD116-28, SNORD116-29, SNORD116-3, SNORD116-30, SNORD116-4, SNORD116-5, SNORD116-6, SNORD116-7, SNORD116-8, SNORD116-9, SNORD117, SNORD118, SNORD119, SNORD11B, SNORD12, SNORD121A, SNORD121B, SNORD123, SNORD124, SNORD125, SNORD126, SNORD127, SNORD128,
SNORD129, SNORD12B, SNORD12C, SNORD13, SNORD130, SNORD131, SNORD132, SNORD133, SNORD134, SNORD135, SNORD136, SNORD137, SNORD138, SNORD139, SNORD13B-1, SNORD13B-2, SNORD13C, SNORD13D, SNORD13E, SNORD13F, SNORD13G, SNORD13H, SNORD13I, SNORD13J, SNORD140,
SNORD141A, SNORD141B, SNORD142, SNORD143, SNORD144, SNORD145, SNORD146, SNORD147, SNORD148, SNORD149, SNORD14A, SNORD14B, SNORD14C, SNORD14D, SNORD14E, SNORD150, SNORD151, SNORD152, SNORD153, SNORD154, SNORD155, SNORD156, SNORD157, SNORD158, SNORD159,
SNORD15A, SNORD15B, SNORD16, SNORD160, SNORD161, SNORD162, SNORD163, SNORD164, SNORD165, SNORD166, SNORD167, SNORD168, SNORD169, SNORD17, SNORD170, SNORD172, SNORD173, SNORD175, SNORD18A, SNORD18B, SNORD18C, SNORD19, SNORD19B, SNORD19C, SNORD1A,
SNORD1B, SNORD1C, SNORD2, SNORD20, SNORD21, SNORD22, SNORD23, SNORD24, SNORD25, SNORD26, SNORD27, SNORD28, SNORD28B, SNORD29, SNORD30, SNORD31, SNORD31B, SNORD32A, SNORD32B, SNORD33, SNORD34, SNORD35A, SNORD35B, SNORD36A, SNORD36B,
SNORD36C, SNORD37, SNORD38A, SNORD38B, SNORD38C, SNORD38D, SNORD3A, SNORD3B-1, SNORD3B-2, SNORD3C, SNORD3D, SNORD3E, SNORD3F, SNORD3G, SNORD3H, SNORD3I, SNORD3J, SNORD3K, SNORD41, SNORD42A, SNORD42B, SNORD43, SNORD44, SNORD45A, SNORD45B,
SNORD45C, SNORD46, SNORD47, SNORD48, SNORD49A, SNORD49B, SNORD4A, SNORD4B, SNORD5, SNORD50A, SNORD50B, SNORD51, SNORD52, SNORD53, SNORD53B, SNORD54, SNORD55, SNORD56, SNORD57, SNORD58A, SNORD58B, SNORD58C, SNORD59A, SNORD59B, SNORD6,
SNORD60, SNORD61, SNORD62A, SNORD62B, SNORD63, SNORD63B, SNORD64, SNORD65, SNORD65B, SNORD65C, SNORD66, SNORD67, SNORD68, SNORD69, SNORD7, SNORD70, SNORD70B, SNORD71, SNORD72, SNORD73A, SNORD73B, SNORD74, SNORD74B, SNORD75, SNORD76,
SNORD77, SNORD77B, SNORD78, SNORD79, SNORD8, SNORD80, SNORD81, SNORD82, SNORD83A, SNORD83B, SNORD84, SNORD86, SNORD87, SNORD88A, SNORD88B, SNORD88C, SNORD89, SNORD9, SNORD90, SNORD91A, SNORD91B, SNORD92, SNORD93, SNORD94, SNORD95,
SNORD96A, SNORD96B, SNORD97, SNORD98, SNORD99
